Relations of Homo sapiens PRH1 in curated interaction databases, through Pathway Commons

PRH1 interacts with AQP6 (BioGRID) [PMID 32296183]; ASPH (BioGRID) [PMID 32296183]; AXL (IntAct) [PMID 32707033]; CCP110 (IntAct) [PMID 35709258]; DDX3X (BioGRID) [PMID 34445801]; EHMT1 (BioGRID) [PMID 24981860]; EHMT2 (IntAct/BioGRID) [PMID 24981860]; ESR2 (BioGRID) [PMID 29509190]; FAM20C (IntAct) [PMID 26091039]; GABARAP (IntAct) [PMID 20562859]; GPR37L1 (BioGRID) [PMID 32296183]; HCCS (BioGRID) [PMID 24981860]; HNRNPL (BioGRID) [PMID 28611215]; MEN1 (BioGRID) [PMID 35850772]; MTIF3 (BioGRID) [PMID 32296183]; MUC7 (IntAct) [PMID 16203048]; NR3C1 (BioGRID) [PMID 35124280]; PHF23 (BioGRID) [PMID 24981860]; PPIB (BioGRID) [PMID 32296183]; PRKAB2 (IntAct) [PMID 20562859]; PRKX (IntAct) [PMID 32707033]; PTPN20 (BioGRID) [PMID 28675297]; SPDL1 (BioGRID) [PMID 30258100]; TAC3 (BioGRID) [PMID 32296183]; TMCO5A (BioGRID) [PMID 32296183].
PRH1 interacts with TMEM14B (BioGRID) [PMID 32296183]; TOP3B (BioGRID) [PMID 35748872]; WIZ (BioGRID) [PMID 24981860]; ZNF644 (BioGRID) [PMID 24981860].